Organism: Rattus norvegicus
Source: Reactome, Enrichment Map gene sets
Note: members projected from human orthologs

Genes (103):
- Abcd3 (ATP binding cassette subfamily D member 3)
- Slc27a2 (solute carrier family 27 member 2)
- Acox2 (acyl-CoA oxidase 2)
- Gnpat (glyceronephosphate O-acyltransferase)
- Pex14 (peroxisomal biogenesis factor 14)
- Gdap1 (ganglioside-induced differentiation-associated-protein 1)
- Ube2d2 (ubiquitin-conjugating enzyme E2D 2)
- Pex10 (peroxisomal biogenesis factor 10)
- Ide (insulin degrading enzyme)
- Amacr (alpha-methylacyl-CoA racemase)
- Coq2 (coenzyme Q2, polyprenyltransferase)
- Cyb5a (cytochrome b5 type A)
- Sec61gl4 (SEC61 translocon subunit gamma like 4)
- Crat (carnitine O-acetyltransferase)
- Abcd2 (ATP binding cassette subfamily D member 2)
- Agps (alkylglycerone phosphate synthase)
- Otc (ornithine transcarbamylase)
- Pex6 (peroxisomal biogenesis factor 6)
- Pipox (pipecolic acid and sarcosine oxidase)
- Tysnd1 (trypsin like peroxisomal matrix peptidase 1)
- Pex13 (peroxisomal biogenesis factor 13)
- Hsd17b4 (hydroxysteroid (17-beta) dehydrogenase 4)
- Fis1 (fission, mitochondrial 1)
- Ubc (ubiquitin C)
- Hmgcl (3-hydroxy-3-methylglutaryl-CoA lyase)
- Ndufb8 (NADH:ubiquinone oxidoreductase subunit B8)
- Fxn (frataxin)
- Ubb (ubiquitin B)
- App (amyloid beta precursor protein)
- Nudt7 (nudix hydrolase 7)
- Rps27a (ribosomal protein S27a)
- Scp2 (sterol carrier protein 2)
- Ube2j2 (ubiquitin-conjugating enzyme E2, J2)
- Hscb (HscB mitochondrial iron-sulfur cluster co-chaperone)
- Dao (D-amino-acid oxidase)
- Acot4 (acyl-CoA thioesterase 4)
- Acot1 (acyl-CoA thioesterase 1)
- Pecr (peroxisomal trans-2-enoyl-CoA reductase)
- Nudt19 (nudix hydrolase 19)
- Vapa (VAMP associated protein A)
- Acaa1b (acetyl-Coenzyme A acyltransferase 1B)
- Mpv17 (mitochondrial inner membrane protein MPV17)
- Hacl1 (2-hydroxyacyl-CoA lyase 1)
- Pex7 (peroxisomal biogenesis factor 7)
- Pex19 (peroxisomal biogenesis factor 19)
- Acbd5 (acyl-CoA binding domain containing 5)
- Pex12 (peroxisomal biogenesis factor 12)
- Emd (emerin)
- Stx5 (syntaxin 5)
- Pex16 (peroxisomal biogenesis factor 16)
- Ephx2 (epoxide hydrolase 2)
- Sec61b (SEC61 translocon subunit beta)
- Zfand6 (zinc finger AN1-type containing 6)
- Baat (bile acid CoA:amino acid N-acyltransferase)
- Serp1 (stress-associated endoplasmic reticulum protein 1)
- Acot8 (acyl-CoA thioesterase 8)
- Decr2 (2,4-dienoyl-CoA reductase 2)
- Atad1 (ATPase family, AAA domain containing 1)
- Abcd1 (ATP binding cassette subfamily D member 1)
- Ehhadh (enoyl-CoA hydratase and 3-hydroxyacyl CoA dehydrogenase)
- Acot5 (acyl-CoA thioesterase 5)
- Prnp (prion protein)
- Idh1 (isocitrate dehydrogenase (NADP(+)) 1)
- Pex2 (peroxisomal biogenesis factor 2)
- Dhrs4 (dehydrogenase/reductase 4)
- Crot (carnitine O-octanoyltransferase)
- Acot3 (acyl-CoA thioesterase 3)
- Paox (polyamine oxidase)
- Hspd1 (heat shock protein family D (Hsp60) member 1)
- Pitrm1 (pitrilysin metallopeptidase 1)
- Ddo (D-aspartate oxidase)
- Ube2d3 (ubiquitin-conjugating enzyme E2D 3)
- Ech1 (enoyl-CoA hydratase 1)
- Pex3 (peroxisomal biogenesis factor 3)
- Pex1 (peroxisomal biogenesis factor 1)
- Lonp2 (lon peptidase 2, peroxisomal)
- Acox1 (acyl-CoA oxidase 1)
- Acox3 (acyl-CoA oxidase 3, pristanoyl)
- Atp5mc3 (ATP synthase membrane subunit c locus 3)
- Vamp2 (vesicle-associated membrane protein 2)
- Acot2 (acyl-CoA thioesterase 2)
- Eci2 (enoyl-CoA delta isomerase 2)
- Phyh (phytanoyl-CoA 2-hydroxylase)
- Ldhd (lactate dehydrogenase D)
- Aldh3a2 (aldehyde dehydrogenase 3 family, member A2)
- Sgta (small glutamine rich tetratricopeptide repeat co-chaperone alpha)
- Mlycd (malonyl-CoA decarboxylase)
- Hao1 (hydroxyacid oxidase 1)
- Nos2 (nitric oxide synthase 2)
- Atp5f1b (ATP synthase F1 subunit beta)
- Pxmp2 (peroxisomal membrane protein 2)
- Gstk1 (glutathione S-transferase kappa 1)
- Pex26 (peroxisomal biogenesis factor 26)
- Pxmp4 (peroxisomal membrane protein 4)
- Pex5 (peroxisomal biogenesis factor 5)
- Agxt (alanine--glyoxylate aminotransferase)
- Hao2 (hydroxyacid oxidase 2)
- Hmox1 (heme oxygenase 1)
- Ubbl1 (ubiquitin B like 1)
- Cat (catalase)
- Stx1a (syntaxin 1A)
- Ube2d1 (ubiquitin-conjugating enzyme E2D 1)
- Pex11b (peroxisomal biogenesis factor 11 beta)

Pathway: Protein localization
Identifier: R-RNO-9609507.1
